LMCD1
Homo sapiens, miEAA, NPInter mature

microRNAs (16):
- hsa-miR-31-3p
- hsa-miR-181b-3p
- hsa-miR-181b-5p
- hsa-miR-181d-5p
- hsa-miR-424-3p
- hsa-miR-1299
- hsa-miR-139-3p
- hsa-miR-4254
- hsa-miR-497-3p
- hsa-miR-875-3p
- hsa-miR-15a-3p
- hsa-miR-1178-3p
- hsa-miR-6835-3p
- hsa-miR-765
- hsa-miR-122-3p
- hsa-miR-15b-3p
